# mitogen-activated protein kinase binding (GO:0051019)

Organism: Caenorhabditis elegans
Source: WormEnrichr library GO Molecular Function GeneRIF
Set type: genes linked to the term through PubMed papers that mention both

Genes (51):
jnk-1, hda-1, svh-2, dcr-1, eor-2, mig-2, daf-12, ced-9, eor-1, pmk-1, pmk-3, bli-3, brap-2, larp-1, xbp-1, unc-22, ptrn-1, nipi-3, cpb-3, gld-1, daf-16, pqn-41, glh-1, ire-1, fos-1,
let-7, atf-7, tra-1, gst-1, rnt-1, elt-3, daf-19, unc-16, mak-1, dlk-1, lin-35, fem-3, max-2, kgb-1, skn-1, cdc-37, dapk-1, elt-2, madd-3, mpk-1, trx-1, hsp-90, puf-8, cebp-1, ets-4,
goa-1
